Compounds and their targets, Probes & Drugs
Organism: Homo sapiens

PD229758: RECQL (biochemical pActivity 5.8)
PD231056: RECQL (biochemical pActivity 5.85)
BESIGOMSIN: RECQL (biochemical pActivity 6.0)
PD230674: RECQL (biochemical pActivity 6.1)
PD232552: RECQL (biochemical pActivity 6.15); AMPC (biochemical pActivity 5.45)
PD229025: RECQL (biochemical pActivity 6.2); ALDH1A1 (biochemical pActivity 4.6)
PD230272: RECQL (biochemical pActivity 6.25)
PD228165: RECQL (biochemical pActivity 6.3); HTT (biochemical pActivity 6.3); AMPC (biochemical pActivity 4.1)
PD229921: RECQL (biochemical pActivity 6.8)
PD229139: RECQL (biochemical pActivity 6.8); AMPC (biochemical pActivity 4.55)
PD233912: RECQL (biochemical pActivity 7.55); RORC (biochemical pActivity 5.4)
RelA inhibitor A55: RELA (binding agent; biochemical pActivity 5.54)
GARCINONE D: RELA (biochemical pActivity 5.5); CYP19A1 (biochemical pActivity 5.28); NANH (biochemical pActivity 5.36)
PD219073: RELA (biochemical pActivity 5.89)
CAY10512: RELA (biochemical pActivity 6.82); NFE2L2 (cellular pActivity 5.27)
ARTORIGIDIN A: RELA (cellular pActivity 5.7)
PD218620: RELA (cellular pActivity 5.8); NFKBIA (cellular pActivity 6.0)
PD243306: RELA (cellular pActivity 6.0)
ML035: RELA (cellular pActivity 6.22); NFKBIA (cellular pActivity 6.2); SLC40A1 (cellular pActivity 5.5)
compound 11 [PMID: 30694059]: RELA (inhibitor; biochemical pActivity 5.05)
CARD-024: REN1 (agonist)
Ro-66-1168: REN1 (biochemical pActivity 10.41)
WAY-307243: REN1 (biochemical pActivity 4.37)
Pro-His-Pro-His-Leu-Phe-Val-Tyr: REN1 (biochemical pActivity 5.4)
PD005424: REN1 (biochemical pActivity 5.4; cellular pActivity 5.4)
Pro-His-Pro-His-Phe-Phe-Val-Tyr: REN1 (biochemical pActivity 6.0)
PD005734: REN1 (biochemical pActivity 6.76)
PD128956: REN1 (biochemical pActivity 6.77)
PD005659: REN1 (biochemical pActivity 7.05)
PD086255: REN1 (biochemical pActivity 7.36)
CP-305202: REN1 (biochemical pActivity 7.41)
PD006146: REN1 (biochemical pActivity 7.7)
PD128629: REN1 (biochemical pActivity 8.1); CYP3A4 (biochemical pActivity 5.36)
PD129001: REN1 (biochemical pActivity 8.4)
PD189702: REN1 (biochemical pActivity 8.46)
REMIKIREN: REN1 (biochemical pActivity 9.0)
CGP 54061: REN1 (biochemical pActivity 9.0)
PD128954: REN1 (biochemical pActivity 9.05)
PD085819: REN1 (biochemical pActivity 9.2)
ALISKIREN: REN1 (biochemical pActivity 9.22)
